Organism: Mycobacterium tuberculosis H37Rv
Source: iModulonDB, dataset modulome
Method: independent component analysis of an RNA expression compendium
Expression variance explained: 0.67%

Member genes:
- Rv0699: hypothetical protein
- lipX (Rv1169c): lipase LipX [Lipid transport and metabolism]
- pks15 (Rv2947c): polyketide synthase [Secondary metabolites biosynthesis, transport, and catabolism]
- fadD22 (Rv2948c): p-hydroxybenzoyl--AMP ligase [Lipid transport and metabolism]
- Rv2958c: PGL/p-HBAD biosynthesis glycosyltransferase [Energy production and conversion]
- Rv2959c: rhamnosyl O-methyltransferase [Defense mechanisms]
- Rv2960c: hypothetical protein
- PPE50 (Rv3135): PPE family protein PPE50 [Cell motility]
- PPE51 (Rv3136): PPE family protein PPE51 [Cell motility]
- Rv3137: histidinol-phosphatase [Carbohydrate transport and metabolism]

iModulon: PDIM;PGL Synthesis iModulon
Function: Manually annotated iModulon that captures genes associated with PDIM and PGL synthesis
Category: Virulence/Persistence
Overlap with the known regulon: precision 0%, recall 0%
